Organism: Homo sapiens
Source: DSigDB
Evidence: approved drug, PubChem bioassay activity

Targets (21):
- GABRA3 (gamma-aminobutyric acid type A receptor subunit alpha3): Kd 0.00045 uM; Ki 0.00105 uM
- GABRB1 (gamma-aminobutyric acid type A receptor subunit beta1)
- GABRA1 (gamma-aminobutyric acid type A receptor subunit alpha1): Ki 0.0008 uM
- GABRA2 (gamma-aminobutyric acid type A receptor subunit alpha2): Ki 0.0009 uM
- GABRE (gamma-aminobutyric acid type A receptor subunit epsilon)
- GABRG1 (gamma-aminobutyric acid type A receptor subunit gamma1)
- GABRG2 (gamma-aminobutyric acid type A receptor subunit gamma2): Kd 0.00045 uM; Ki 0.0008 uM; Ki 0.0009 uM; Ki 0.00105 uM
- GABRD (gamma-aminobutyric acid type A receptor subunit delta)
- CYP1A2 (cytochrome P450 family 1 subfamily A member 2)
- IL1B (interleukin 1 beta)
- EIF2AK3 (eukaryotic translation initiation factor 2 alpha kinase 3)
- GABRA4 (gamma-aminobutyric acid type A receptor subunit alpha4)
- NFE2L2 (NFE2 like bZIP transcription factor 2): Potency 2.0596 uM; Potency 7.3078 uM
- GABRQ (gamma-aminobutyric acid type A receptor subunit theta)
- GABRP (gamma-aminobutyric acid type A receptor subunit pi)
- CYP2C19 (cytochrome P450 family 2 subfamily C member 19): Potency 1.5849 uM
- GABRB3 (gamma-aminobutyric acid type A receptor subunit beta3): Kd 0.00045 uM; Ki 0.0008 uM; Ki 0.0009 uM; Ki 0.00105 uM
- GABRA5 (gamma-aminobutyric acid type A receptor subunit alpha5)
- GABRB2 (gamma-aminobutyric acid type A receptor subunit beta2)
- GABRA6 (gamma-aminobutyric acid type A receptor subunit alpha6)
- GABRG3 (gamma-aminobutyric acid type A receptor subunit gamma3)

Compound: flumazenil
